# Sexual Dysfunction

Organism: Homo sapiens
Source: DisGeNET, all sources
Class: Mental or Behavioral Dysfunction

Score 0.1 to 0.3 (3):
PRKD1, MDGA2, ADAMTS19

Score below 0.1, mostly text-mined (33):
PRL, CYP19A1, SLC6A4, ALDH7A1, BDNF, HTR2A, ABCB1, PDE5A, COL2A1, CYP2B6, CYP2D6, ACE, DRD2, GATA3, GRIA1, GRIA3, GRIK2, HTR1A, LEP, LHCGR, MC4R, MT1E, MT-TL1, NOS3, PRLR,
TGFB1, TH, TTR, VIP, PPIG, TBC1D9, ACAD8, PGP

UMLS: C0549622
